# galactosemia

Organism: Caenorhabditis elegans
Source: Alliance of Genome Resources disease annotations
Evidence codes: IEA electronic annotation; IMP mutant phenotype

A carbohydrate metabolic disorder that involves a defect in galactose metabolism resulting in toxic levels of galactose 1-phosphate in various tissues.

Associated genes (21):
- C07D8.6 (NADP-dependent oxidoreductase domain-containing protein): marker via orthology, IEA based on Akr1b1 (Rno)
- C56G3.2 (NADP-dependent oxidoreductase domain-containing protein): marker via orthology, IEA based on Akr1b1 (Rno)
- exc-15 (NADP-dependent oxidoreductase domain-containing protein): marker via orthology, IEA based on Akr1b1 (Rno)
- gale-1 (UDP-glucose 4-epimerase): implicated, IMP PMID:25298520 | implicated via orthology, IEA based on GAL10 (Sce), Gale (Dme)
- hsp-12.1 (SHSP domain-containing protein): marker via orthology, IEA based on Cryaa (Rno)
- hsp-12.2 (Heat shock protein Hsp-12.2): marker via orthology, IEA based on Cryaa (Rno)
- hsp-12.3 (SHSP domain-containing protein): marker via orthology, IEA based on Cryaa (Rno)
- hsp-12.6 (SHSP domain-containing protein): marker via orthology, IEA based on Cryaa (Rno)
- hsp-16.1 (Heat shock protein Hsp-16.1/Hsp-16.11): marker via orthology, IEA based on Cryaa (Rno)
- hsp-16.11 (Heat shock protein Hsp-16.1/Hsp-16.11): marker via orthology, IEA based on Cryaa (Rno)
- hsp-16.2 (Heat shock protein hsp-16.2;SHSP domain-containing protein): marker via orthology, IEA based on Cryaa (Rno)
- hsp-16.20 (SHSP domain-containing protein): marker via orthology, IEA based on Cryaa (Rno)
- hsp-16.21 (SHSP domain-containing protein): marker via orthology, IEA based on Cryaa (Rno)
- hsp-16.41 (Heat shock protein Hsp-16.41): marker via orthology, IEA based on Cryaa (Rno)
- hsp-16.48 (Heat shock protein Hsp-16.48/Hsp-16.49): marker via orthology, IEA based on Cryaa (Rno)
- hsp-16.49 (Heat shock protein Hsp-16.48/Hsp-16.49): marker via orthology, IEA based on Cryaa (Rno)
- Y39G8B.1 (NADP-dependent oxidoreductase domain-containing protein): marker via orthology, IEA based on Akr1b1 (Rno)
- Y39G8B.2 (NADP-dependent oxidoreductase domain-containing protein): marker via orthology, IEA based on Akr1b1 (Rno)
- ZC443.1 (NADP-dependent oxidoreductase domain-containing protein): marker via orthology, IEA based on Akr1b1 (Rno)
- ZK1058.3 (putative galactose-1-phosphate uridylyltransferase): implicated via orthology, IEA based on GAL7 (Sce), Galt (Dme), Galt (Mmu), galt (Dre)
- ZK1128.7 (SHSP domain-containing protein): marker via orthology, IEA based on Cryaa (Rno)

Further genes annotated to more specific terms (2):
Y19D10A.16, C01B4.6

Identifier: DOID:9870
Synonyms: DEFICIENCY OF UDPGLUCOSE-HEXOSE-1-PHOSPHATE URIDYLYLTRANSFERASE; galactosaemia; galactose intolerance; galactosemias; UDPGlucose Hexose 1 Phosphate Uridylyltransferase Deficiency; UTP Hexose 1 Phosphate Uridylyltransferase Deficiency
Parent terms: is a carbohydrate metabolic disorder; is a Metabolic Brain Diseases, Inborn
Child terms with annotated genes: galactosemia 4 (2); galactose epimerase deficiency (1); classic galactosemia (1)
